GO term: interleukin-27 receptor activity
Species: Rattus norvegicus
Database: Gene Ontology annotations
Description: Combining with interleukin-27 and transmitting the signal from one side of the membrane to the other to initiate a change in cell activity.
Identifier: GO:0045509
Synonyms: IL-27 receptor activity; IL-27R
Parent terms: is a interleukin-17 receptor activity
Aspect: molecular function
Evidence codes: IEA electronic annotation; ISO sequence orthology

Genes annotated directly (2):
- Il27ra (interleukin 27 receptor subunit alpha): enables, IEA; ISO
- Il6st (interleukin 6 cytokine family signal transducer): enables, ISO
